Neurotoxicity Syndromes
Homo sapiens, DisGeNET, all sources

UMLS: C0235032
Class: Injury or Poisoning

Score 0.3 or more (29):
- ADCYAP1 (adenylate cyclase activating polypeptide 1)
- ADD3 (adducin 3)
- ADRA1B (adrenoceptor alpha 1B)
- ALOX5AP (arachidonate 5-lipoxygenase activating protein)
- BCHE (butyrylcholinesterase)
- BCL2L1 (BCL2 like 1)
- CASP3 (caspase 3)
- CCK (cholecystokinin)
- CD3D (CD3 delta subunit of T-cell receptor complex)
- CYP3A5 (cytochrome P450 family 3 subfamily A member 5)
- NQO1 (NAD(P)H quinone dehydrogenase 1)
- FOS (Fos proto-oncogene, AP-1 transcription factor subunit)
- MTOR (mechanistic target of rapamycin kinase)
- GABRR2 (gamma-aminobutyric acid type A receptor subunit rho2)
- NFE2L2 (NFE2 like bZIP transcription factor 2)
- P2RX1 (purinergic receptor P2X 1)
- ABCB1 (ATP binding cassette subfamily B member 1)
- PLAT (plasminogen activator, tissue type)
- PON1 (paraoxonase 1)
- PRKCD (protein kinase C delta)
- RNASE6 (ribonuclease A family member 6)
- SRSF5 (serine and arginine rich splicing factor 5)
- ST8SIA1 (ST8 alpha-N-acetyl-neuraminide alpha-2,8-sialyltransferase 1)
- TGM1 (transglutaminase 1)
- TIMP3 (TIMP metallopeptidase inhibitor 3)
- PTGES3 (prostaglandin E synthase 3)
- LAT (linker for activation of T cells)
- EGLN1 (egl-9 family hypoxia inducible factor 1)
- CRISPLD2 (cysteine rich secretory protein LCCL domain containing 2)

Score 0.1 to 0.3 (5):
CAT DRD2 EPHA4 IL10 SLC18A2
